X-linked chondrodysplasia punctata 2
Homo sapiens, Rat Genome Database disease ontology annotations

A chondrodysplasia puncata that has material basis in mutation in the gene encoding delta(8)-delta(7) sterol isomerase emopamil-binding protein on chromosome Xp11.

Identifier: DOID:0080352
Synonyms: CDPX2; CDPXD; Conradi-Hunermann-Happle Syndrome; Conradi Hunermann Syndrome; Conradi Hünermann Happle syndrome; Conradi Hünermann Syndrome
Parent terms: is a X-linked dominant disease; is a chondrodysplasia punctata
Child terms with annotated genes: chondrodysplasia with platyspondyly, distinctive brachydactyly, hydrocephaly, and microphthalmia (1)
Evidence codes: IAGP association of genotype and phenotype

Genes annotated directly (1):
- EBP (EBP cholestenol delta-isomerase): IAGP from ClinVar; IAGP from OMIM; IAGP from ClinVar PMID:10391218; 4 more

Further genes annotated to more specific terms (1):
HDAC6
